# KLF5 20875108 CHIPSEQ MESC MOUSE

Organism: Mus musculus (genes given as human orthologs)
Source: ChEA3, literature ChIP-seq library
Content: genes bound by the factor in one published ChIP-seq study

Putative targets (1820):
AADACL3, AATF, ABAT, ABCA15P, ABCA6, ABCB4, ABCC4, ABHD4, ABLIM1, ABRAXAS2, ABTB1, ABTB3, ACAT1, ACO1, ACOT11, ACOX2, ACSF2, ACSF3, ACSM1, ACSM2A, ACSM2B, ACSM3, ACTA2, ACTG1, ACTR6,
ACVR1, ACVR2A, ADAD1, ADAM12, ADAM20, ADAM21, ADAM28, ADAMDEC1, ADAMTS10, ADAMTS12, ADAMTS14, ADAMTS17, ADAMTS7, ADAMTSL3, ADCK1, ADCY5, ADD2, ADGRF2P, ADGRF4, ADGRG6, ADGRL3, ADH4, ADRB1, AEBP2, AFAP1L1,
AGK, AGMAT, AGO3, AGR2, AGR3, AHR, AHSP, AIG1, AIM2, AKAP13, AKAP3, AKAP6, AKR1B1, AKR1B15, AKR1C3, AKR1C4, ALDH1A1, ALDH2, ALDH3B2, ALDH8A1, ALG14, ALG5, ALG8, ALK, ALKBH8,
ALLC, ALOX12P2, ALPK3, ALX4, AMOTL1, ANAPC1, ANAPC16, ANGPT1, ANGPTL1, ANGPTL5, ANKHD1, ANKK1, ANKMY2, ANKRD22, ANKRD30B, ANKRD40, ANKRD50, ANKRD7, ANKS4B, ANO1, ANTXR1, ANTXR2, ANXA2P3, ANXA5, ANXA6,
AOC1, AP2B1, AP2S1, AP3B1, AP3M1, AP5M1, AP5Z1, APBA1, APBB1IP, APBB2, APH1B, API5, APLNR, APOLD1, AQP11, AQP7P3, ARF4, ARF6, ARGFX, ARHGAP15, ARHGAP26, ARHGAP42, ARHGAP44, ARHGEF10L, ARHGEF17,
ARHGEF28, ARHGEF38, ARHGEF4, ARK2C, ARMC5, ARSG, ASAP2, ASAP3, ASF1A, ASIC2, ASNS, ASPN, ASXL2, ATAD2, ATCAY, ATE1, ATF7, ATOH7, ATOSA, ATP10A, ATP1B2, ATP2B2, ATP6V1F, ATP6V1G2, ATRNL1,
ATXN1, ATXN2, ATXN7L1, AVEN, AXIN2, AZIN2, B3GALT1, B3GAT2, B4GALNT2, BACE1, BACH2, BAIAP2, BATF, BCAP29, BCL2, BEND6, BICC1, BIRC2, BIRC6, BLMH, BLTP3B, BMP3, BMP4, BMS1, BNIP3L,
BOD1L1, BOD1L2, BPGM, BRD7, BRD7P3, BRINP1, BRSK1, BSND, BTBD1, BUD23, C1GALT1, C1QL2, C1QTNF3, C1QTNF7, CA1, CA12, CA2, CAB39L, CACNA1D, CACNA1G, CACNB4, CALB1, CALCOCO2, CALM3, CALML3,
CALR3, CAMK4, CAPN13, CAPRIN2, CARS1, CASP9, CATSPERD, CAV3, CBL, CBLB, CBLN3, CBX3, CCDC112, CCDC63, CCDC70, CCDC83, CCDC86, CCDC97, CCL23, CCL5, CCNB1IP1, CCNP, CD14, CD1E, CD207,
CD2AP, CD44, CD5, CD70, CD82, CDC14B, CDC16, CDC23, CDC26, CDH15, CDH17, CDH2, CDH6, CDHR3, CDK1, CDK20, CDK5R1, CDK5RAP2, CDRT15, CDSN, CEACAM4, CEACAM5, CELF5, CENPA, CEP135,
CEP164, CEP170B, CEP170P1, CEP295, CEP350, CERS3, CES1, CFL1, CFL2, CGA, CHAD, CHCHD3, CHMP1B, CHP2, CHPT1, CHRM1, CHRNB1, CHRNE, CIP2A, CISD1, CKB, CKM, CLCN1, CLDN4, CLGN,
CLLU1-AS1, CLNS1A, CLPB, CLPP, CLYBL, CMTM6, CMTR1, CNBP, CNN3, CNOT2, CNPY2, CNTF, CNTNAP4, CNTROB, COBL, COCH, COL6A6, COL9A1, COLEC10, COMMD9, COQ10A, CORO1B, CORO1C, CORO2A, COX10,
CPA5, CPB1, CPB2, CPEB3, CPNE2, CPNE9, CPQ, CPVL, CPZ, CRABP1, CRACD, CRACR2A, CREB3L2, CREG2, CRHR1, CRISP2, CRISP3, CRYL1, CS, CSF3R, CSMD2, CSNK1A1L, CSNK1G3, CSNK2A3, CSPG4,
CSTA, CSTF2, CTBP2, CTBS, CTDP1, CTSF, CTSH, CTTN, CUL1, CUL5, CWC15, CWC22, CWH43, CXCL14, CXCR5, CYBRD1, CYCS, CYP21A2, CYRIB, CYSLTR2, CYTH3, DAAM2, DAO, DAPK1, DAPK2,
DBF4B, DCHS2, DCLK2, DCST2, DCT, DCUN1D5, DDHD2, DDI1, DDX18, DDX54, DDX6, DECR1, DEDD2, DEF8, DEFB108B, DEFB136, DEGS2, DENND10P1, DENND11, DERL1, DHRS11, DHRS3, DHRS9, DHTKD1, DHX32,
DIXDC1, DLX5, DMD, DNAH11, DNAH2, DNAI7, DNAJA4, DNAJC1, DNHD1, DNMT3A, DOCK7, DOP1A, DPP4, DPP9, DPRX, DPY19L1, DRC7, DRD2, DRGX, DSE, DSEL, DSP, DTNB, DTWD2, DTX1,
DTX4, DUS3L, DUSP29, DUSP6, DYNC1I2, DYNLL2, DYRK4, DYSF, DZIP1, EAPP, EARS2, EBPL, ECHDC2, EDEM3, EEF1AKMT1, EEPD1, EFR3B, EGLN3, EID3, EIF3E, EIF3G, EIF3IP1, EIF4B, EIF4E, EIF4EBP3,
ELAPOR2, ELF2, ELF5, ELMOD2, ELN, ELOA2, ELOVL6, EMC2, EMX1, ENC1, ENOX1, ENPP1, ENTPD3, EPDR1, EPHA10, EPHA5, EPHA6, EPHA7, EPHX2, EPS15, ERBB3, ERCC2, ERCC3, ERCC4, ERGIC2,
ERI2, ERLIN1, ERMN, ESD, ESM1, ESRG, ESYT3, ETF1, ETNK1, ETNPPL, EVI2A, EVL, EXOC4, EXOC6, EXPH5, EXT2, EYA1, F3, F7, FADD, FADS2, FAM111B, FAM135A, FAM13C, FAM149B1,
FAM163A, FAM167A, FAM169A, FAM174B, FAN1, FANCD2, FAR2, FARP1, FASTK, FBF1, FBL, FBXO21, FBXO3, FBXO31, FBXO39, FBXO41, FBXO46, FBXW10B, FCGR1BP, FCGR3A, FDFT1, FGD4, FGF1, FGF2, FGF23,
FGF3, FGF6, FGF7P3, FGF7P6, FGG, FHIP2A, FICD, FIGN, FKBP1AP1, FKBP9P1, FLNB, FLOT2, FLT1, FMNL2, FNBP1L, FOSL2, FOXN2, FOXN4, FRY, FSHB, FUS, FUT6, FUT8, FXYD2, FXYD6,
FZD1, FZD4, GAB2, GABRA2, GABRG1, GALNT11, GALNT13, GALNT14, GALNT17, GALNT18, GALNT3, GALR1, GATA4, GATAD2B, GATB, GBE1, GCG, GCLC, GCOM1, GDA, GDF11, GDI2, GDPD1, GET3, GFI1,
GFRA3, GFRAL, GGT8P, GHRLOS, GIMAP6, GIP, GIPC3, GJA10, GLMN, GLUL, GLYATL1, GNRHR, GOLGB1, GOSR1, GOSR2, GPA33, GPALPP1, GPATCH4, GPC6, GPHN, GPHRA, GPR135, GPR139, GPR141, GPR151,
GPR183, GPR4, GPR83, GPRC6A, GPS2, GPX8, GRAMD2B, GRB10, GRHL1, GRHL3, GRIK3, GRIK4, GRIN2A, GRIN2C, GRIN3A, GRK1, GRM1, GRM5, GRM8, GRPEL2, GRXCR1, GSTA4, GSTCD, GTF2B, GTF2IRD2P1,
GTPBP10, GUCA1C, GUCY2D, GUSBP1, GZMK, H1-10, H2BP1, H3-5, HADH, HAT1, HAX1, HCCS, HCFC2, HCG22, HCG9, HCN4, HCRTR2, HDDC2, HDHD2, HDHD3, HECTD1, HELZ, HERC1, HERC2P4, HERC4,
HERPUD2, HFM1, HHIP, HIGD1C, HIPK3, HIVEP2, HKDC1, HLA-DRA, HMGA2, HMGB4, HMGCR, HNF1B, HNRNPA0, HNRNPD, HNRNPLL, HNRNPUL1, HOXB1, HPCAL1, HS3ST2, HS3ST3A1, HS3ST5, HS6ST1, HSD17B13, HSD3B7, HSDL2,
HSPA12A, HSPA4L, HSPA9, HTATIP2, HTR1F, HTR7P1, HUWE1, HVCN1, ICE2, IER3, IER5, IFITM4P, IFNA13, IFNA17, IFNA5, IFNA8, IFNB1, IFNE, IFNGR1, IFNW1, IFT74, IGF2BP1, IGFBP7, IGFL1, IGFL2,
IGFL3, IGSF6, IL10RA, IL17D, IL17RC, IL18BP, IL18RAP, IL23A, IL2RA, IL9, ILDR1, ILF3, IMPA1, INA, INCENP, INGX, INSIG2, INTS12, INTS5, INTS6, IP6K3, IPO7, IQCF3, IQCF6, IRAG2,
IREB2, IRX1, ISM2, ISYNA1, ITGA3, ITGA5, ITGA6, ITGA9, ITGAM, ITGB1BP1, ITGB8, ITIH5, ITM2B, ITPRID1, IVL, JADE1, JAZF1, JPH1, JPT1, KAT6A, KAT6B, KCNA4, KCNF1, KCNH7, KCNK18,
KCNK3, KCNK5, KCNMA1, KCNMB4, KCNN3, KCNN4, KCNS3, KCTD1, KCTD15, KCTD8, KDM4B, KHSRP, KIAA0087, KIAA0319L, KIAA1549, KIAA1958, KIF11, KIF19, KIF1B, KIF3C, KIF5B, KIR2DL1, KLF13, KLF17, KLF4,
KLHDC4, KLHL38, KLHL4, KLHL9, KMT2E, KPNA3, KRAS, KRT16P3, KRT3, KRT77, KRT82, KSR1, KSR2, KYNU, L3MBTL4, LAMA4, LARP1B, LARS1, LBH, LCLAT1, LDHAL6A, LDHAL6B, LEF1, LENEP, LGALS9,
LHCGR, LHFPL2, LHFPL3, LHFPL4, LHX1, LHX4, LHX5, LHX8, LIG4, LIMK1, LIN28A, LIN54, LINC01312, LIPG, LIPM, LMAN1, LMNB1, LMO2, LMO3, LOXL1, LPAR6, LPL, LRCH1, LRFN2, LRFN5,
LRP2, LRP5, LRRC37A2, LRRC37BP1, LRRC58, LRRC69, LRRK2, LRRTM2, LSM10, LSM3, LSM6, LTBP1, LTBP4, LUC7L3, LVRN, LY75, LYPD1, LYRM7, MAB21L2, MACC1, MACF1, MAGI1, MAL2, MAN2A1, MANEAL,
MAP2K3, MAP3K10, MAP4K2, MAP6, MAPDA, MAPK1IP1L, MAPK8IP1, MAPKBP1, MAPRE2, MAPRE3, MARK4, MATCAP2, MATN1, MAX, MBNL2, MBP, MC5R, MCAM, MCF2L, MCHR2, MCM3, MCU, MDFIC, MDN1, MED6,
MEF2A, MEIS3, MELK, MEPE, MESP2, MET, METAP1D, MEX3A, MFHAS1, MFSD2B, MGAM, MGST2, MICAL2, MICU1, MINAR1, MIR1203, MIR1205, MIR1208, MIR1265, MIR133B, MIR139, MIR1469, MIR147A, MIR184, MIR193A,
MIR1973, MIR2052, MIR2054, MIR211, MIR29A, MIR31, MIR363, MIR383, MIR423, MIR502, MIR548D2, MIR548F5, MIR548H3, MIR548I4, MIR548M, MIR549A, MIR555, MIR557, MIR558, MIR581, MIR617, MIR630, MIR7-1, MIR708, MIR765,
MIR921, MKI67, MLH1, MLH3, MLLT10, MLNR, MMACHC, MMADHC, MMP20, MMP28, MORC4, MORF4L1, MPC2, MPHOSPH10, MPO, MPZL1, MR1, MRE11, MRGPRD, MRGPRE, MRM1, MRPL16, MRPL33, MRPL46, MRPS10,
MRPS28, MRTFB, MS4A15, MS4A6A, MS4A6E, MS4A7, MSANTD4, MSC, MSS51, MSTO1, MSX1, MTAP, MTERF1, MTHFS, MTMR2, MTMR9, MTOR, MTSS1, MUCL1, MXRA5, MYBPC1, MYCBPAP, MYF6, MYH15, MYH3,
MYL12B, MYL2, MYL4, MYO15B, MYO18A, MYO19, MYO6, MYO9A, MYOCD, MYOF, MYOZ1, MYOZ3, MYPN, N4BP2L2, NALF1, NANOS1, NARS2, NBEAP1, NCF1, NCOA2, NCOA7, NCR1, NDEL1, NDRG2, NDRG4,
NDUFS5, NEDD4, NEGR1, NEIL2, NEK10, NEK11, NEK9, NEO1, NEU3, NEURL1, NEUROD6, NEUROG1, NF1, NFE2L3, NFKBIA, NFU1, NFYB, NGRN, NID2, NIPBL, NLK, NLRP8, NMU, NOAZFP, NOC3L,
NOD1, NOS2, NOTCH2NLA, NOVA2, NPL, NPNT, NR2F1, NR3C1, NR3C2, NR4A2, NRADDP, NRCAM, NRF1, NRG4, NRTN, NRXN1, NRXN3, NSF, NSMCE2, NT5C2, NT5C3B, NT5DC2, NT5DC3, NT5E, NTAQ1,
NTF3, NTNG1, NTS, NUAK1, NUBP1, NUBPL, NUDT10, NUDT16, NUDT5, NUP153, NUTM2D, NXPE2, NYNRIN, OAF, OAT, OCLM, ODAD2, OGDHL, OLFM4, ONECUT1, OR10H3, OR10J5, OR10Z1, OR11H6, OR12D2,
OR13F1, OR1E1, OR1E2, OR1M1, OR2A5, OR2J2, OR2K2, OR2W1, OR3A4P, OR4A16, OR4C13, OR4C46, OR4D9, OR4K2, OR4N2, OR4N5, OR51E2, OR51F2, OR51I1, OR51T1, OR52B2, OR52J3, OR52K1, OR52N4, OR56A1,
OR5A2, OR5AU1, OR5B2, OR5B3, OR5H14, OR5P2, OR6C2, OR6C65, OR6C76, OR9I1, OR9K2, OR9Q2, OSBPL3, OSBPL6, OSBPL9, OSTM1, OTOAP1, OTOF, OTP, OTX2, OXTR, P2RY6, PABPC1P2, PABPC4, PABPC4L,
PAFAH1B2, PAIP2B, PALM3, PAM, PANX1, PARD6G, PARP11, PARP12, PARP4, PARP6, PAWR, PBX1, PCBP1, PCCA, PCDH20, PCDH8, PCDHA1, PCDHGA1, PCDHGA12, PCDHGB8P, PCNAP1, PCNP, PCSK6, PCTP, PDCD5,
PDE6A, PDE6C, PDIA5, PDK1, PDS5A, PDS5B, PDSS1, PELI2, PELO, PFDN1, PGM1, PGM5P2, PGPEP1L, PGR, PHB1, PHC1, PHETA1, PHF11, PHF21A, PHF7, PHGDH, PHLDB1, PHTF1, PHYH, PIAS4,
PIK3AP1, PIK3C2A, PIK3CG, PIK3R6, PIP, PIP4P2, PIRT, PITPNM3, PITRM1, PKD1L1, PKD2, PLA2G12B, PLA2G2C, PLAUR, PLCZ1, PLEKHA5, PLEKHA8, PLEKHB1, PLEKHB2, PLEKHG7, PLIN3, PLK4, PLOD2, PLPP3, PLPP4,
PLSCR5, PMS2P4, PNMA2, PNO1, PNOC, PNP, POC5, PODNL1, POLD3, POLR1E, POLR1H, POLR2A, POM121L12, POMT2, POR, POT1, POU2F1, POU2F2, POU2F3, POU4F2, PPA2, PPCS, PPIB, PPIC, PPIEL,
PPL, PPM1E, PPM1K, PPP1CB, PPP1R12A, PPP1R3B, PPP1R3C, PPP2R3C, PPP3CB, PPP6R3, PPTC7, PRAMEF6, PRDM13, PRDM9, PRKACG, PRKCA, PRKCQ, PRKDC, PRKG2, PRLR, PRMT8, PROC, PROZ, PRPF19, PRPF38A,
PRR14, PRRT4, PRSS1, PRSS12, PRSS23, PRSS35, PRSS37, PRSS48, PRTFDC1, PSD3, PSG2, PSMA3, PSMA8, PSMB2, PSMD10, PTBP3, PTDSS1, PTGR1, PTGS2, PTN, PTPDC1, PTPN11, PTPN2, PTPN3, PTPN4,
PTPN9, PTPRB, PTPRH, PTPRS, PUM2, PURA, PXN, PYGL, PYHIN1, PYY2, QSER1, QSOX1, QTMAN, QTRT1, RAB11FIP4, RAB30, RAB33B, RAB34, RAB3IP, RAB8A, RAD18, RAD51C, RAD54L2, RAMAC, RANBP2,
RANBP3L, RAP1GAP, RARS2, RASGEF1A, RASGEF1B, RASGRF1, RASL10B, RB1, RBM28, RBM41, RBM43, RBMXL1, RBMXL2, RCBTB2, RCN2, RCOR2, RDH8, RDX, REEP2, REEP5, REG1B, RET, REXO1L1P, REXO2, RFC3,
RFXAP, RGS1, RGS4, RGS5, RGS6, RGS8, RGS9, RHAG, RHBDD2, RHEB, RHOB, RHOT1, RIC3, RIC8B, RIGI, RIMS1, RIOX2, RIPK1, RIPK2, RIPOR2, RMDN2, RNASE4, RNASEK, RNF113B, RNF122,
RNF139, RNF150, RNF214, RNF217, RNF222, RNF8, RNLS, ROCK2, ROS1, RPAIN, RPAP2, RPL11, RPL13AP3, RPL21P44, RPL23AP64, RPL7, RPP21, RPP40, RPRD1A, RPRM, RPS14, RPS3, RPS3A, RPS6KA6, RPS6KB2,
RPSA2, RPTOR, RRN3P3, RRS1, RSAD1, RSF1, RSPO3, RTN3, RYR1, S100A7P3, SACK1B, SACS, SAMD4A, SART3, SCAMP1, SCAND3, SCARNA17, SCARNA9, SCD5, SCGB1A1, SCGB2A2, SCLT1, SCMH1, SCN1A, SCN3A,
SCN9A, SCNN1B, SCOC, SDC1, SEC11A, SEC14L1, SEC14L5, SEC16B, SEC24D, SEC31A, SEH1L, SELL, SEMA3C, SEMA4A, SEMA4B, SEMA6A, SEMA6B, SENP7, SENP8, SERPINB3, SERPINB5, SERPINB7, SERPINE3, SERPING1, SERTAD2,
SESTD1, SETD5, SEZ6L2, SFRP5, SFT2D3, SFTPD, SFXN4, SH2D4A, SH2D5, SH3D19, SH3GL1P2, SH3TC2, SHMT2, SHTN1, SIN3A, SIRT1, SIX1, SIX6, SLAMF7, SLC10A7, SLC13A4, SLC13A5, SLC16A13, SLC16A6, SLC16A9,
SLC18A1, SLC22A24, SLC22A25, SLC23A1, SLC25A10, SLC25A12, SLC25A31, SLC25A33, SLC25A3P1, SLC25A51P1, SLC26A2, SLC28A1, SLC2A4, SLC35A1, SLC35D3, SLC36A1, SLC38A11, SLC4A10, SLC4A5, SLC4A7, SLC4A9, SLC66A3, SLC6A10P, SLC6A4, SLC7A11,
SLC9B1, SLC9D1, SLCO1C1, SLN, SMAD7, SMAD9, SMC5, SMG7, SMPD1, SNAPC3, SNCAIP, SNF8, SNORA3B, SNORA47, SNORA66, SNORA70C, SNORA70E, SNORD115-37, SNORD116-1, SNORD89, SORL1, SOWAHA, SOX11, SOX6, SP2,
SPACA1, SPACA3, SPAG6, SPARC, SPATA21, SPATA31A7, SPATA41, SPEF2, SPG21, SPIN1, SPIRE1, SPR, SPRED3, SPRR4, SPRY1, SPRYD3, SPTB, SPTBN4, SRCAP, SRD5A2, SRI, SRSF8, SSH2, ST7, ST8SIA1,
ST8SIA2, ST8SIA3, ST8SIA4, ST8SIA6, STAB2, STAG1, STARD10, STARD3NL, STAU2, STIMATE, STK24, STK33, STK39, STMN2, STMN4, STOX1, STRA8, STRIP2, STRN3, STX11, STX4, SULT2A1, SUPT16H, SUPT4H1, SUZ12P1,
SVOPL, SYNPO, SYNPO2, SYT11, SYT7, SYVN1, TACR1, TACR2, TADA1, TAF15, TAF1B, TAF7L, TAFA1, TAOK1, TAS2R16, TAS2R41, TATDN2, TBC1D12, TBC1D15, TBC1D21, TBC1D2B, TBC1D31, TBC1D3B, TBC1D8, TBCEL,
TBKBP1, TBR1, TBX20, TBX21, TCF7L2, TCIRG1, TCN1, TCOF1, TDRD3, TDRD7, TEAD1, TENT4B, TENT5A, TEX14, TEX264, TFAM, TFAP2E, TFEC, TGDS, TGFA, TGFB1, TGFBI, TGFBR2, TGIF1, TGM1,
THEMIS, THRAP3, THSD1, THSD7A, TIMCC, TIMM10, TINAG, TINCR, TIPIN, TJP2, TLL2, TLR2, TLR4, TM6SF1, TM9SF2, TMC1, TMC3, TMEFF1, TMEM114, TMEM123, TMEM150B, TMEM154, TMEM184C, TMEM196, TMEM200C,
TMEM202, TMEM219, TMEM229B, TMEM86B, TMEM98, TMIGD1, TMPRSS4, TMPRSS5, TMTC1, TMTC3, TMX1, TMX2, TNFAIP3, TNFAIP6, TNFRSF19, TNFRSF21, TNFSF14, TNFSF18, TNFSF4, TNFSF8, TNKS, TNNT1, TNR, TOGARAM2, TOM1L2,
TOPORS, TP53TG1, TPCN2, TPD52L1, TPH2, TPK1, TPRA1, TPTE2, TPTE2P3, TRAFD1, TRAM2, TRAPPC12, TRAPPC3, TREH, TRIB1, TRIL, TRIM16, TRIM2, TRIM24, TRIM29, TRIM32, TRIM36, TRIM37, TRIM40, TRIM44,
TRIM48, TRIM49, TRIM55, TRIM62, TRIM71, TRIM9, TRIO, TRMT10B, TRNT1, TRPC3, TRUB1, TSC22D1, TSEN15, TSGA13, TSKU, TSPAN13, TSPAN14, TSPAN18, TSPAN9, TSR2, TTC21B, TTC23, TTC23L, TTC27, TTC9,
TTL, TTLL5, TTN, TTPA, TTYH1, TUBA3C, TUBB2B, TUSC3, TXNDC16, TXNRD1, TYR, TYW2, U2SURP, UBE2Q2, UBE2W, UBE2Z, UBXN4, UCHL5, UCP1, UGCG, UGP2, UGT2A3, UGT2B7, UGT3A2, UNC5D,
UPK1A, UQCRB, UQCRFS1, URAD, UROD, USP10, USP31, USP42, USP45, USP47, USP7, UTRN, VAMP4, VASH1, VASP, VAV3, VAX2, VCL, VGLL3, VWA8, WAC, WASH3P, WASL, WDFY2, WDFY3,
WDR41, WDR55, WDR70, WDR89, WDSUB1, WIPF3, WNK2, XAF1, XDH, XIRP2, XIST, XKR6, XPO4, XYLB, XYLT1, YAP1, YBX1, YIF1A, YIPF7, YPEL2, YRDC, YWHAEP7, YWHAQ, ZAR1L, ZBTB10,
ZBTB32, ZBTB7B, ZC2HC1C, ZC3H4, ZC3H8, ZC3HC1, ZDHHC17, ZFAND6, ZFP3, ZFP30, ZFP82, ZFYVE21, ZHX1, ZKSCAN5, ZMAT2, ZMPSTE24, ZMYM4, ZMYM5, ZNF160, ZNF169, ZNF195, ZNF207, ZNF219, ZNF226, ZNF227,
ZNF235, ZNF286A, ZNF292, ZNF321P, ZNF322P1, ZNF329, ZNF33B, ZNF37BP, ZNF395, ZNF404, ZNF425, ZNF43, ZNF468, ZNF48, ZNF484, ZNF492, ZNF503, ZNF512, ZNF519, ZNF527, ZNF549, ZNF583, ZNF586, ZNF594, ZNF608,
ZNF611, ZNF629, ZNF644, ZNF658, ZNF675, ZNF677, ZNF691, ZNF763, ZNF768, ZNF786, ZNF793, ZNF827, ZNF83, ZNF91, ZNRF4, ZRANB1, ZRANB2, ZSCAN12, ZSCAN2, ZSCAN23
